# oxidoreductase activity, acting on a sulfur group of donors, oxygen as acceptor

Organism: Xenopus laevis
Source: Gene Ontology annotations
Aspect: molecular function
Evidence codes: IEA electronic annotation

Catalysis of an oxidation-reduction (redox) reaction in which a sulfur-containing group acts as a hydrogen or electron donor and reduces oxygen.

Genes annotated directly (2):
- pcyox1.L (prenylcysteine oxidase 1 L homeolog): enables, IEA
- pcyox1l.L (prenylcysteine oxidase 1 like L homeolog): enables, IEA

Further genes annotated to more specific terms (9):
- ero1a.L (endoplasmic reticulum oxidoreductase alpha L homeolog)
- gfer.L (growth factor, augmenter of liver regeneration L homeolog)
- qsox1.L (quiescin sulfhydryl oxidase 1 L homeolog)
- qsox2.S (quiescin sulfhydryl oxidase 2 S homeolog)
- selenbp1.L (selenium binding protein 1 L homeolog)
- selenbp1.S (selenium binding protein 1 S homeolog)
- sumf1.L (sulfatase modifying factor 1 L homeolog)
- suox.L (sulfite oxidase L homeolog)
- suox.S (sulfite oxidase S homeolog)

Identifier: GO:0016670
Synonyms: oxidoreductase activity, acting on sulphur group of donors, oxygen as acceptor
Parent terms: is a oxidoreductase activity, acting on a sulfur group of donors
Child terms with annotated genes: prenylcysteine oxidase activity (2); sulfite oxidase activity (2); thiol oxidase activity (4); methanethiol oxidase activity (2); formylglycine-generating oxidase activity (1)
